Transcription factor: Gckr (glucokinase regulatory protein)
Species: Mus musculus
Database: TransmiR v3, ChIP-seq

Level 1: binding at a predicted promoter (1):
mmu-mir-101c
